microRNA set: rno04912 GnRH signaling pathway
Species: Rattus norvegicus
Database: miEAA, miRWalk Pathways mature

microRNAs (7):
rno-miR-290, rno-miR-338-3p, rno-miR-29b-3p, rno-miR-328a-3p, rno-miR-24-3p, rno-miR-494-3p, rno-miR-1-3p
